Organism: Saccharomyces cerevisiae S288C
Source: Saccharomyces Genome Database phenotype annotations

Genes whose perturbation gives this phenotype (5):
- FZF1 (Fzf1p): null, classical genetics PMID:10870099
- GRR1 (SCF ubiquitin ligase complex subunit GRR1): null, classical genetics PMID:10870099
- MET10 (sulfite reductase subunit alpha): unspecified, classical genetics PMID:10870099
- MET18 (Met18p): unspecified, classical genetics PMID:10870099
- SSU1 (Ssu1p): null, classical genetics PMID:10870099

Phenotype: resistance to chemicals: decreased (sulfite)
Parent terms: is a resistance to chemicals: decreased
